Organism: Macaca mulatta
Source: Gene Ontology annotations
Aspect: molecular function
Evidence codes: IEA electronic annotation

Genes annotated directly (1):
- A0A5F7ZJX0: enables, IEA

GO term: 3-galactosyl-N-acetylglucosaminide 4-alpha-L-fucosyltransferase activity
Catalysis of the reaction: GDP-L-fucose + beta-D-galactosyl-(1,3)-N-acetyl-D-glucosaminyl-R = GDP + beta-D-galactosyl-(1,3)-[alpha-L-fucosyl-(1,4)]-N-acetyl-D-glucosaminyl-R.
Identifier: GO:0017060
Parent terms: is a fucosyltransferase activity
